Organism: Rattus norvegicus
Source: Gene Ontology annotations
Aspect: biological process
Evidence codes: IBA biological aspect of ancestor; IDA direct assay; IEA electronic annotation; IMP mutant phenotype; ISO sequence orthology; ISS sequence or structural similarity

Genes annotated directly (30):
- Iqsec2 (IQ motif and Sec7 domain ArfGEF 2): involved in, IMP PMID:26884337
- Ephb1 (Eph receptor B1): involved in, ISS; IEA; ISO
- Iqsec1 (IQ motif and Sec7 domain ArfGEF 1): involved in, IMP PMID:26884337
- Oxt (oxytocin/neurophysin I prepropeptide): involved in, IDA PMID:16488155
- Dlg4 (discs large MAGUK scaffold protein 4): involved in, IMP PMID:26738857
- Srpx2 (sushi-repeat-containing protein, X-linked 2): involved in, IDA PMID:24179158; IBA; IEA; ISO
- Lrrc4b (leucine rich repeat containing 4B): involved in, IBA; IEA; ISO
- Slit2 (slit guidance ligand 2): involved in, IMP PMID:26738857
- Ube2v2 (ubiquitin conjugating enzyme E2 V2): involved in, IMP PMID:12750002
- Eef2k (eukaryotic elongation factor-2 kinase): involved in, IMP PMID:20427644
- Nlgn1 (neuroligin 1): acts upstream of or within, ISO | involved in, IDA PMID:15797875; IDA PMID:17582332; IEA
- Wnt7a (Wnt family member 7A): acts upstream of or within, ISO | involved in, IEA; ISO
- Il1rapl1 (interleukin 1 receptor accessory protein-like 1): involved in, ISS; ISO
- Adnp (activity-dependent neuroprotector homeobox): involved in, IDA PMID:15800376
- Nrxn1 (neurexin 1): acts upstream of or within, ISO | involved in, ISS
- Opcml (opioid binding protein/cell adhesion molecule-like): involved in, IDA PMID:19711485
- Nlgn2 (neuroligin 2): involved in, IDA PMID:15797875; IEA
- Stau2 (staufen double-stranded RNA binding protein 2): involved in, IMP PMID:16418534
- Prkca (protein kinase C, alpha): involved in, IMP PMID:18073185
- St8sia2 (ST8 alpha-N-acetyl-neuraminide alpha-2,8-sialyltransferase 2): involved in, IMP PMID:16887122
- Syndig1 (synapse differentiation inducing 1): involved in, IMP PMID:20152115; IBA; IEA; ISO
- Nlgn3 (neuroligin 3): involved in, IDA PMID:15797875; IEA; ISO
- Il1rap (interleukin 1 receptor accessory protein): involved in, ISS; ISO
- Actr3 (actin related protein 3): involved in, IMP PMID:18430734
- Pik3r1 (phosphoinositide-3-kinase regulatory subunit 1): involved in, IDA PMID:21414895
- Ghrl (ghrelin and obestatin prepropeptide): acts upstream of or within, ISO | involved in, IBA
- Slitrk2 (SLIT and NTRK-like family, member 2): involved in, IBA; IEA; ISO
- Ephb2 (Eph receptor B2): involved in, IMP PMID:21364901; IEA; ISO
- Thbs2 (thrombospondin 2): involved in, IMP PMID:15707899
- Oxtr (oxytocin receptor): involved in, IMP PMID:16488155

Genes annotated directly: involved in, IEA; ISO (4):
- Dlg5 (discs large MAGUK scaffold protein 5)
- Ephb3 (Eph receptor B3)
- Gprasp3 (G protein-coupled receptor associated sorting protein family member 3)
- Grid2 (glutamate ionotropic receptor delta type subunit 2)

Genes annotated directly: involved in, ISO (4):
- Bdnf (brain-derived neurotrophic factor)
- Cux2 (cut-like homeobox 2)
- Efna5 (ephrin A5)
- Ptprd (protein tyrosine phosphatase, receptor type, D)

Genes annotated directly: involved in, IBA (8):
Clstn1, Clstn2, Clstn3, Slitrk1, Slitrk3, Slitrk4, Slitrk5, Slitrk6

Genes annotated directly: acts upstream of or within, ISO (8):
Adgrl1, Asic2, Cbln1, Cbln2, Lrrn1, Lrrn3, Lrtm1, Lrtm2

Further genes annotated to more specific terms (6):
Gsk3b, Vstm5, Agrn, Musk, Sema4a, Sema4d

GO term: positive regulation of synapse assembly
Any process that activates, maintains or increases the frequency, rate or extent of synapse assembly, the aggregation, arrangement and bonding together of a set of components to form a synapse.
Identifier: GO:0051965
Synonyms: positive regulation of synapse biogenesis; positive regulation of synaptogenesis; up regulation of synapse assembly; up-regulation of synapse assembly; upregulation of synapse assembly
Parent terms: is a positive regulation of nervous system development; is a regulation of synapse assembly; is a positive regulation of cell junction assembly
Regulates: positively regulates synapse assembly
Child terms with annotated genes: positive regulation of synaptic assembly at neuromuscular junction (3); positive regulation of excitatory synapse assembly (3); positive regulation of inhibitory synapse assembly (3)
